Transcription factor: WTM1 (transcriptional modulator)
Organism: Saccharomyces cerevisiae
Source: TFLink, small- and large-scale evidence

Targets (146):
- ABF2 (DNA-binding protein ABF2)
- ADI1 (acireductone dioxygenase (Ni2+-requiring))
- AGP1 (amino acid transporter AGP1)
- AIM10 (putative proline--tRNA ligase AIM10)
- AIM18 (Aim18p)
- AKL1 (serine/threonine protein kinase AKL1)
- AKR2 (putative palmitoyltransferase AKR2)
- ALG8 (dolichyl-P-Glc:Glc1Man(9)GlcNAc(2)-PP-dolichol alpha-1,3-glucosyltransferase)
- ALK1 (protein kinase ALK1)
- ARG4 (argininosuccinate lyase ARG4)
- ARG7 (glutamate N-acetyltransferase)
- ASF1 (nucleosome assembly factor ASF1)
- ATG31 (Atg31p)
- ATP12 (ATP synthase complex assembly protein ATP12)
- BDH2 (putative dehydrogenase BDH2)
- BNI1 (formin BNI1)
- BPH1 (Bph1p)
- BRX1 (ribosome biogenesis protein BRX1)
- BUD6 (formin-mediated actin nucleation enhancer)
- BUD9 (Bud9p)
- BUR2 (Bur2p)
- CDC21 (thymidylate synthase)
- CEP3 (Cep3p)
- CHS3 (chitin synthase CHS3)
- CKB2 (casein kinase 2 regulatory subunit CKB2)
- CPR6 (peptidylprolyl isomerase CPR6)
- CTF19 (Ctf19p)
- CTK1 (cyclin-dependent serine/threonine protein kinase CTK1)
- CUR1 (Cur1p)
- DAL4 (allantoin permease)
- DDR48 (DNA damage-responsive protein 48)
- DST1 (transcription elongation factor DST1)
- ECM18 (alpha/beta hydrolase family protein)
- EMC2 (Emc2p)
- EMC5 (Emc5p)
- END3 (End3p)
- FAP1 (Fap1p)
- FLR1 (Flr1p)
- FMS1 (polyamine oxidase)
- FZO1 (mitofusin)
- GCV2 (glycine decarboxylase subunit P)
- GID8 (glucose-induced degradation complex subunit GID8)
- GIS3 (Gis3p)
- GPI16 (GPI-anchor transamidase subunit GPI16)
- GRE2 (methylglyoxal reductase (NADPH-dependent) GRE2)
- GTR1 (Rag GTPase GTR1)
- GYL1 (Gyl1p)
- HEF3 (translation elongation factor EF-3)
- HIM1 (Him1p)
- HOS3 (histone deacetylase)
- HXT3 (hexose transporter HXT3)
- ICT1 (lysophosphatidic acid acyltransferase ICT1)
- IMD1 (Nonfunctional protein with homology to IMP dehydrogenase; blocked reading frame, located close to the telomere; not expressed at detectable levels; YAR073W and YAR075W comprise a continuous reading frame in most strains of S. cerevisiae; YAR073W/YAR075W together have a paralog, IMD2, that arose from a segmental duplication)
- JJJ3 (Jjj3p)
- KAR4 (Kar4p)
- MBA1 (Mba1p)
- MCH4 (Mch4p)
- MCM4 (MCM DNA helicase complex subunit MCM4)
- MKC7 (aspartyl protease)
- MNN1 (alpha-1,3-mannosyltransferase MNN1)
- MOH1 (Moh1p)
- MRPL3 (mitochondrial 54S ribosomal protein mL44 MRPL3)
- MRPL4 (mitochondrial 54S ribosomal protein uL29m MRPL4)
- MTR3 (exosome non-catalytic core subunit MTR3)
- NDE1 (NADH-ubiquinone reductase (H(+)-translocating) NDE1)
- NEO1 (aminophospholipid-translocating P4-type ATPase NEO1)
- NNK1 (protein kinase NNK1)
- NPP2 (nucleotide diphosphatase/phosphodiesterase NPP2)
- NPR3 (Npr3p)
- NTR2 (Ntr2p)
- OAR1 (3-oxoacyl-)
- OLA1 (Obg-like ATPase)
- OPY1 (Opy1p)
- PAU12 (seripauperin PAU12)
- PDR5 (ATP-binding cassette multidrug transporter PDR5)
- PEP12 (SNAP receptor PEP12)
- PEP8 (retromer subunit PEP8)
- PHM6 (Phm6p)
- PHO11 (acid phosphatase PHO11)
- PHO12 (acid phosphatase PHO12)
- PHO5 (acid phosphatase PHO5)
- PMT6 (dolichyl-phosphate-mannose-protein mannosyltransferase PMT6)
- PMT7 (putative dolichyl-phosphate-mannose--protein mannosyltransferase)
- PRE5 (proteasome core particle subunit alpha 6)
- PRI2 (DNA primase subunit PRI2)
- PRP6 (U4/U6-U5 snRNP complex subunit PRP6)
- PSH1 (ubiquitin-protein ligase PSH1)
- RAD14 (DNA repair protein RAD14)
- REC8 (Rec8p)
- RFT1 (glycolipid translocation protein)
- RGA2 (GTPase-activating protein RGA2)
- RIM2 (Rim2p)
- RLM1 (Rlm1p)
- RMT2 (protein-arginine N5-methyltransferase)
- ROT1 (Rot1p)
- RPN11 (proteasome regulatory particle lid subunit RPN11)
- RPO41 (DNA-directed RNA polymerase)
- RRN10 (Rrn10p)
- RSR1 (Ras family GTPase RSR1)
- RTC3 (Rtc3p)
- SAM4 (S-adenosylmethionine-homocysteine S-methyltransferase SAM4)
- SAW1 (DNA-binding protein SAW1)
- SCP1 (Scp1p)
- SEC14 (phosphatidylinositol/phosphatidylcholine transfer protein SEC14)
- SEC21 (coatomer subunit gamma)
- SGS1 (ATP-dependent DNA helicase SGS1)
- SKT5 (Skt5p)
- SNA4 (Sna4p)
- SPL2 (Spl2p)
- SPO12 (Spo12p)
- SPO19 (Spo19p)
- SPP41 (Spp41p)
- SPT23 (Spt23p)
- SRB8 (Srb8p)
- STP1 (Stp1p)
- STS1 (Sts1p)
- SWD1 (COMPASS subunit protein SWD1)
- SWI1 (Swi1p)
- TAF2 (transcription initiation factor TFIID subunit TAF2)
- TCM62 (Tcm62p)
- TIM54 (Tim22-complex subunit TIM54)
- TIP41 (Tip41p)
- TMC1 (Tmc1p)
- TOF2 (Tof2p)
- TPK2 (cAMP-dependent protein kinase catalytic subunit TPK2)
- TPO1 (polyamine transporter TPO1)
- TPS1 (alpha,alpha-trehalose-phosphate synthase (UDP-forming) TPS1)
- TRI1 (Tri1p)
- TUB3 (alpha-tubulin TUB3)
- UBP14 (ubiquitin-specific protease UBP14)
- UBP7 (ubiquitin-specific protease UBP7)
- UPS3 (Ups3p)
- URH1 (trifunctional uridine nucleosidase/nicotinamide riboside hydrolase/nicotinic acid riboside hydrolase)
- UTP5 (Utp5p)
- VHR1 (Vhr1p)
- VPH2 (Vph2p)
- VPS38 (Vps38p)
- VPS65 (Dubious open reading frame; unlikely to encode a functional protein, based on available experimental and comparative sequence data; not conserved in closely related Saccharomyces species; 75% of ORF overlaps the verified gene SFH1; deletion causes a vacuolar protein sorting defect and blocks anaerobic growth)
- WTM1 (transcriptional modulator)
- WWM1 (Wwm1p)
- YAF9 (YEATS domain-containing protein YAF9)
- YEF1 (NADH/NAD(+) kinase)
- YFH7 (Yfh7p)
- YMR1 (phosphatidylinositol-3-phosphatase YMR1)
- YPT7 (Rab family GTPase YPT7)
- ZRT1 (high-affinity Zn(2+) transporter ZRT1)
